Organism: Nakaseomyces glabratus CBS 138
Source: Candida Genome Database phenotype annotations (part 4 of 9)
Aspect: observable

Genes whose perturbation gives this phenotype, continued:
- GVI51_G05841: null, haploid, systematic mutation set PMID:32819971
- GVI51_G05885: null, haploid, systematic mutation set PMID:32819971
- GVI51_G05995: null, haploid, systematic mutation set PMID:32819971
- GVI51_G06017: null, haploid, systematic mutation set PMID:32819971
- GVI51_G06281: null, haploid, systematic mutation set PMID:32819971
- GVI51_G06457: null, haploid, systematic mutation set PMID:32819971
- GVI51_G06809 (uncharacterized protein): null, haploid, systematic mutation set PMID:32819971
- GVI51_G06831: null, haploid, systematic mutation set PMID:32819971
- GVI51_G06875: null, haploid, systematic mutation set PMID:32819971
- GVI51_G06985: null, haploid, systematic mutation set PMID:32819971
- GVI51_G07007 (uncharacterized protein): null, haploid, systematic mutation set PMID:32819971
- GVI51_G07403: null, haploid, systematic mutation set PMID:32819971
- GVI51_G07425: null, haploid, systematic mutation set PMID:32819971
- GVI51_G07447: null, haploid, systematic mutation set PMID:32819971
- GVI51_G07491: null, haploid, systematic mutation set PMID:32819971
- GVI51_G08063: null, haploid, systematic mutation set PMID:32819971
- GVI51_G08943: null, haploid, systematic mutation set PMID:32819971
- GVI51_G09449: null, haploid, systematic mutation set PMID:32819971
- GVI51_G09471: null, haploid, systematic mutation set PMID:32819971
- GVI51_G09493: null, haploid, systematic mutation set PMID:32819971
- GVI51_G09603: null, haploid, systematic mutation set PMID:32819971; null, haploid, classical genetics PMID:24657903
- GVI51_H00055: null, haploid, systematic mutation set PMID:32819971
- GVI51_H00099: null, haploid, systematic mutation set PMID:32819971
- GVI51_H00165: null, haploid, systematic mutation set PMID:32819971
- GVI51_H00231: null, haploid, systematic mutation set PMID:32819971
- GVI51_H00253: null, haploid, systematic mutation set PMID:32819971
- GVI51_H00495: null, haploid, systematic mutation set PMID:32819971
- GVI51_H00517: null, haploid, systematic mutation set PMID:32819971
- GVI51_H00561: null, haploid, systematic mutation set PMID:32819971
- GVI51_H00583: null, haploid, systematic mutation set PMID:32819971
- GVI51_H00627: null, haploid, systematic mutation set PMID:32819971
- GVI51_H01551: null, haploid, systematic mutation set PMID:32819971
- GVI51_H01727: null, haploid, systematic mutation set PMID:32819971
- GVI51_H02035: null, haploid, systematic mutation set PMID:32819971
- GVI51_H02057: null, haploid, systematic mutation set PMID:32819971
- GVI51_H02123: null, haploid, systematic mutation set PMID:32819971
- GVI51_H02299: null, haploid, systematic mutation set PMID:32819971
- GVI51_H02673: null, haploid, systematic mutation set PMID:32819971
- GVI51_H03091: null, haploid, systematic mutation set PMID:32819971
- GVI51_H03245: null, haploid, systematic mutation set PMID:32819971
- GVI51_H03399: null, haploid, systematic mutation set PMID:32819971
- GVI51_H03641: null, haploid, systematic mutation set PMID:32819971
- GVI51_H03817: null, haploid, systematic mutation set PMID:32819971
- GVI51_H03839: null, haploid, systematic mutation set PMID:32819971
- GVI51_H03861: null, haploid, systematic mutation set PMID:32819971
- GVI51_H03949: null, haploid, systematic mutation set PMID:32819971
- GVI51_H03971: null, haploid, systematic mutation set PMID:32819971
- GVI51_H04367: null, haploid, systematic mutation set PMID:32819971
- GVI51_H05093: null, haploid, systematic mutation set PMID:32819971
- GVI51_H05159: null, haploid, systematic mutation set PMID:32819971
- GVI51_H05269: null, haploid, systematic mutation set PMID:32819971
- GVI51_H05445: null, haploid, systematic mutation set PMID:32819971
- GVI51_H05841: null, haploid, systematic mutation set PMID:32819971
- GVI51_H05863: null, haploid, systematic mutation set PMID:32819971
- GVI51_H06457: null, haploid, systematic mutation set PMID:32819971
- GVI51_H06479: null, haploid, systematic mutation set PMID:32819971
- GVI51_H06721: null, haploid, systematic mutation set PMID:32819971
- GVI51_H06853: null, haploid, systematic mutation set PMID:32819971
- GVI51_H07249: null, haploid, systematic mutation set PMID:32819971
- GVI51_H08151 (uncharacterized protein): null, haploid, systematic mutation set PMID:32819971
- GVI51_H08349: null, haploid, systematic mutation set PMID:32819971
- GVI51_H08613 (PX domain-containing protein): null, haploid, systematic mutation set PMID:32819971
- GVI51_H08657: null, haploid, systematic mutation set PMID:32819971
- GVI51_H08789: null, haploid, systematic mutation set PMID:32819971
- GVI51_H08811 (uncharacterized protein): null, haploid, systematic mutation set PMID:32819971
- GVI51_H08987 (uncharacterized protein): null, haploid, systematic mutation set PMID:32819971
- GVI51_H09053: null, haploid, systematic mutation set PMID:32819971
- GVI51_H09141: null, haploid, systematic mutation set PMID:32819971
- GVI51_H09163: null, haploid, systematic mutation set PMID:32819971
- GVI51_H09295: null, haploid, systematic mutation set PMID:32819971
- GVI51_H09383: null, haploid, systematic mutation set PMID:32819971
- GVI51_H09537: null, haploid, systematic mutation set PMID:32819971
- GVI51_H09889: null, haploid, systematic mutation set PMID:32819971
- GVI51_H09955: null, haploid, systematic mutation set PMID:32819971
- GVI51_H10175: null, haploid, systematic mutation set PMID:32819971
- GVI51_H10241: null, haploid, systematic mutation set PMID:32819971
- GVI51_H10351: null, haploid, systematic mutation set PMID:32819971
- GVI51_I00055: null, haploid, systematic mutation set PMID:32819971
- GVI51_I00099 (sugar porter family MFS transporter): null, haploid, systematic mutation set PMID:32819971
- GVI51_I00187: null, haploid, systematic mutation set PMID:32819971
- GVI51_I00209 (uncharacterized protein): null, haploid, systematic mutation set PMID:32819971
- GVI51_I00363: null, haploid, systematic mutation set PMID:32819971
- GVI51_I00539: null, haploid, systematic mutation set PMID:32819971
- GVI51_I01089: null, haploid, systematic mutation set PMID:32819971
- GVI51_I01573: null, haploid, systematic mutation set PMID:32819971
- GVI51_I01837: null, haploid, systematic mutation set PMID:32819971
- GVI51_I01859: null, haploid, systematic mutation set PMID:32819971
- GVI51_I02035: null, haploid, systematic mutation set PMID:32819971
- GVI51_I02387: null, haploid, systematic mutation set PMID:32819971
- GVI51_I02629: null, haploid, systematic mutation set PMID:32819971
- GVI51_I02893: null, haploid, systematic mutation set PMID:32819971
- GVI51_I02937: null, haploid, systematic mutation set PMID:32819971
- GVI51_I03179 (uncharacterized protein): null, haploid, systematic mutation set PMID:32819971
- GVI51_I03465: null, haploid, systematic mutation set PMID:32819971
- GVI51_I03751: null, haploid, systematic mutation set PMID:32819971
- GVI51_I04257: null, haploid, systematic mutation set PMID:32819971
- GVI51_I04829: null, haploid, systematic mutation set PMID:32819971
- GVI51_I05027 (uncharacterized protein): null, haploid, systematic mutation set PMID:32819971
- GVI51_I05291: null, haploid, systematic mutation set PMID:32819971
- GVI51_I05379: null, haploid, systematic mutation set PMID:32819971
- GVI51_I05467 (ATP-dependent 6-phosphofructokinase): null, haploid, systematic mutation set PMID:32819971
- GVI51_I05621: null, haploid, systematic mutation set PMID:32819971
- GVI51_I05643: null, haploid, systematic mutation set PMID:32819971
- GVI51_I06039: null, haploid, systematic mutation set PMID:32819971
- GVI51_I06215: null, haploid, systematic mutation set PMID:32819971
- GVI51_I06259: null, haploid, systematic mutation set PMID:32819971
- GVI51_I07139 (putative haloacid dehalogenase-like hydrolase): null, haploid, systematic mutation set PMID:32819971
- GVI51_I07205: null, haploid, systematic mutation set PMID:32819971
- GVI51_I07733: null, haploid, systematic mutation set PMID:32819971
- GVI51_I07909: null, haploid, systematic mutation set PMID:32819971
- GVI51_I07997: null, haploid, systematic mutation set PMID:32819971
- GVI51_I08283: null, haploid, systematic mutation set PMID:32819971
- GVI51_I08437: null, haploid, systematic mutation set PMID:32819971
- GVI51_I08657 (uncharacterized protein): null, haploid, systematic mutation set PMID:32819971
- GVI51_I08943: null, haploid, systematic mutation set PMID:32819971
- GVI51_I08965: null, haploid, systematic mutation set PMID:32819971
- GVI51_I09053: null, haploid, systematic mutation set PMID:32819971
- GVI51_I09493 (uncharacterized protein): null, haploid, systematic mutation set PMID:32819971
- GVI51_I09559: null, haploid, systematic mutation set PMID:32819971
- GVI51_I09581: null, haploid, systematic mutation set PMID:32819971
- GVI51_I09691: null, haploid, systematic mutation set PMID:32819971
- GVI51_I09977: null, haploid, systematic mutation set PMID:32819971
- GVI51_I10043: null, haploid, systematic mutation set PMID:32819971
- GVI51_I10307: null, haploid, systematic mutation set PMID:32819971
- GVI51_I10373: null, haploid, systematic mutation set PMID:32819971
- GVI51_I10395: null, haploid, systematic mutation set PMID:32819971
- GVI51_I10505: null, haploid, systematic mutation set PMID:32819971
- GVI51_I10527: null, haploid, systematic mutation set PMID:32819971
- GVI51_J00077: null, haploid, systematic mutation set PMID:32819971
- GVI51_J00143: null, haploid, systematic mutation set PMID:32819971
- GVI51_J00605: null, haploid, systematic mutation set PMID:32819971
- GVI51_J01243: null, haploid, systematic mutation set PMID:32819971
- GVI51_J01375: null, haploid, systematic mutation set PMID:32819971
- GVI51_J01595: null, haploid, systematic mutation set PMID:32819971
- GVI51_J01639: null, haploid, systematic mutation set PMID:32819971
- GVI51_J01661: null, haploid, systematic mutation set PMID:32819971
- GVI51_J01727: null, haploid, systematic mutation set PMID:32819971
- GVI51_J01881: null, haploid, systematic mutation set PMID:32819971
- GVI51_J01903: null, haploid, systematic mutation set PMID:32819971
- GVI51_J02035: null, haploid, systematic mutation set PMID:32819971
- GVI51_J02387: null, haploid, systematic mutation set PMID:32819971
- GVI51_J02409: null, haploid, systematic mutation set PMID:32819971
- GVI51_J03223: null, haploid, systematic mutation set PMID:32819971
- GVI51_J03267: null, haploid, systematic mutation set PMID:32819971
- GVI51_J03641 (WD40 repeat domain-containing protein): null, haploid, systematic mutation set PMID:32819971
- GVI51_J03773: null, haploid, systematic mutation set PMID:32819971
- GVI51_J03795: null, haploid, systematic mutation set PMID:32819971
- GVI51_J03817: null, haploid, systematic mutation set PMID:32819971
- GVI51_J04367: null, haploid, systematic mutation set PMID:32819971
- GVI51_J04389: null, haploid, systematic mutation set PMID:32819971
- GVI51_J04499: null, haploid, systematic mutation set PMID:32819971
- GVI51_J04719: null, haploid, systematic mutation set PMID:32819971
- GVI51_J04807: null, haploid, systematic mutation set PMID:32819971
- GVI51_J05137: null, haploid, systematic mutation set PMID:32819971
- GVI51_J05203: null, haploid, systematic mutation set PMID:32819971
- GVI51_J05599: null, haploid, systematic mutation set PMID:32819971
- GVI51_J05621: null, haploid, systematic mutation set PMID:32819971
- GVI51_J05665: null, haploid, systematic mutation set PMID:32819971
- GVI51_J05907: null, haploid, systematic mutation set PMID:32819971
- GVI51_J05973: null, haploid, systematic mutation set PMID:32819971
- GVI51_J06127: null, haploid, systematic mutation set PMID:32819971
- GVI51_J06237: null, haploid, systematic mutation set PMID:32819971
- GVI51_J06259: null, haploid, systematic mutation set PMID:32819971
- GVI51_J06941: null, haploid, systematic mutation set PMID:32819971
- GVI51_J07007 (Zn(II)2Cys6 transcription factor): null, haploid, classical genetics PMID:24657903; null, haploid, systematic mutation set PMID:32819971
- GVI51_J07359: null, haploid, systematic mutation set PMID:32819971
- GVI51_J08063: null, haploid, systematic mutation set PMID:32819971; null, haploid, classical genetics PMID:37005249
- GVI51_J09009: null, haploid, systematic mutation set PMID:32819971
- GVI51_J09119: null, haploid, systematic mutation set PMID:32819971
- GVI51_J09229: null, haploid, systematic mutation set PMID:32819971
- GVI51_J09295: null, haploid, systematic mutation set PMID:32819971
- GVI51_J09911 (uncharacterized protein): null, haploid, systematic mutation set PMID:32819971
- GVI51_J10285: null, haploid, systematic mutation set PMID:32819971
- GVI51_J10329: null, haploid, systematic mutation set PMID:32819971
- GVI51_J10373: null, haploid, systematic mutation set PMID:32819971
- GVI51_J10461: null, haploid, systematic mutation set PMID:32819971
- GVI51_J10527: null, haploid, systematic mutation set PMID:32819971
- GVI51_J10813: null, haploid, systematic mutation set PMID:32819971
- GVI51_J10901: null, haploid, systematic mutation set PMID:32819971
- GVI51_J11187 (uncharacterized protein): null, haploid, systematic mutation set PMID:32819971
- GVI51_J11275: null, haploid, systematic mutation set PMID:32819971
- GVI51_J11341: null, haploid, systematic mutation set PMID:32819971
- GVI51_J11363: null, haploid, systematic mutation set PMID:32819971
- GVI51_J11407: null, haploid, systematic mutation set PMID:32819971
- GVI51_J11429 (uncharacterized protein): null, haploid, systematic mutation set PMID:32819971
- GVI51_J11473: null, haploid, systematic mutation set PMID:32819971
- GVI51_K00187: null, haploid, systematic mutation set PMID:32819971
- GVI51_K00473: null, haploid, systematic mutation set PMID:32819971
- GVI51_K00627: null, haploid, systematic mutation set PMID:32819971
- GVI51_K01001: null, haploid, systematic mutation set PMID:32819971
- GVI51_K01617: null, haploid, systematic mutation set PMID:32819971
- GVI51_K01749: null, haploid, systematic mutation set PMID:32819971
- GVI51_K01793: null, haploid, systematic mutation set PMID:32819971
- GVI51_K01859 (uncharacterized protein): null, haploid, systematic mutation set PMID:32819971
- GVI51_K01881: null, haploid, systematic mutation set PMID:32819971
- GVI51_K02365 (uncharacterized protein): null, haploid, systematic mutation set PMID:32819971
- GVI51_K02475 (zinc-binding alcohol dehydrogenase family protein): null, haploid, systematic mutation set PMID:32819971
- GVI51_K02497: null, haploid, systematic mutation set PMID:32819971
- GVI51_K03003: null, haploid, systematic mutation set PMID:32819971
- GVI51_K03069: null, haploid, systematic mutation set PMID:32819971
- GVI51_K03113: null, haploid, systematic mutation set PMID:32819971
- GVI51_K03421: null, haploid, systematic mutation set PMID:32819971
- GVI51_K04191: null, haploid, systematic mutation set PMID:32819971
- GVI51_K04411: null, haploid, systematic mutation set PMID:32819971
- GVI51_K04433: null, haploid, systematic mutation set PMID:32819971
- GVI51_K04477: null, haploid, systematic mutation set PMID:32819971
- GVI51_K04521: null, haploid, systematic mutation set PMID:32819971
- GVI51_K04543: null, haploid, systematic mutation set PMID:32819971
- GVI51_K04565 (uncharacterized protein): null, haploid, systematic mutation set PMID:32819971
- GVI51_K04719: null, haploid, systematic mutation set PMID:32819971
- GVI51_K05511: null, haploid, systematic mutation set PMID:32819971
- GVI51_K05533: null, haploid, systematic mutation set PMID:32819971
- GVI51_K05687: null, haploid, systematic mutation set PMID:32819971
- GVI51_K05929 (uncharacterized protein): null, haploid, systematic mutation set PMID:32819971
- GVI51_K06655: null, haploid, systematic mutation set PMID:32819971
- GVI51_K06743: null, haploid, systematic mutation set PMID:32819971
- GVI51_K06853: null, haploid, systematic mutation set PMID:32819971
- GVI51_K07029: null, haploid, systematic mutation set PMID:32819971
- GVI51_K07073: null, haploid, systematic mutation set PMID:32819971
- GVI51_K07205 (uncharacterized protein): null, haploid, systematic mutation set PMID:32819971
- GVI51_K07359: null, haploid, systematic mutation set PMID:32819971
- GVI51_K07535: null, haploid, systematic mutation set PMID:32819971
- GVI51_K07755: null, haploid, systematic mutation set PMID:32819971
- GVI51_K07865: null, haploid, systematic mutation set PMID:32819971
- GVI51_K08063: null, haploid, systematic mutation set PMID:32819971
- GVI51_K08195: null, haploid, systematic mutation set PMID:32819971
- GVI51_K08327: null, haploid, systematic mutation set PMID:32819971
- GVI51_K08547: null, haploid, systematic mutation set PMID:32819971
- GVI51_K09185: null, haploid, systematic mutation set PMID:32819971
- GVI51_K09229 (Rab family GTPase): null, haploid, systematic mutation set PMID:32819971
- GVI51_K09515: null, haploid, systematic mutation set PMID:32819971
- GVI51_K09625 (RNA recognition motif domain-containing protein): null, haploid, systematic mutation set PMID:32819971
- GVI51_K09691: null, haploid, systematic mutation set PMID:32819971
- GVI51_K10241: null, haploid, systematic mutation set PMID:32819971
- GVI51_K10703: null, haploid, systematic mutation set PMID:32819971
- GVI51_K10901: null, haploid, systematic mutation set PMID:32819971
- GVI51_K10945: null, haploid, systematic mutation set PMID:32819971
- GVI51_K11121: null, haploid, systematic mutation set PMID:32819971
- GVI51_K11143 (uncharacterized protein): null, haploid, systematic mutation set PMID:32819971
- GVI51_K11319: null, haploid, systematic mutation set PMID:32819971
- GVI51_K11781 (uncharacterized protein): null, haploid, systematic mutation set PMID:32819971
- GVI51_K11825 (uncharacterized protein): null, haploid, systematic mutation set PMID:32819971
- GVI51_K12133: null, haploid, systematic mutation set PMID:32819971
- GVI51_K12199: null, haploid, systematic mutation set PMID:32819971
- GVI51_K12551: null, haploid, systematic mutation set PMID:32819971
- GVI51_K12793: null, haploid, systematic mutation set PMID:32819971
- GVI51_L00033: null, haploid, systematic mutation set PMID:32819971
- GVI51_L00055: null, haploid, systematic mutation set PMID:32819971
- GVI51_L00253: null, haploid, systematic mutation set PMID:32819971
- GVI51_L00407: null, haploid, systematic mutation set PMID:32819971
- GVI51_L00737: null, haploid, systematic mutation set PMID:32819971
- GVI51_L00803: null, haploid, systematic mutation set PMID:32819971
- GVI51_L01353: null, haploid, systematic mutation set PMID:32819971
- GVI51_L01749: null, haploid, systematic mutation set PMID:32819971
- GVI51_L02211: null, haploid, systematic mutation set PMID:32819971
- GVI51_L02299: null, haploid, systematic mutation set PMID:32819971
- GVI51_L02343: null, haploid, systematic mutation set PMID:32819971
- GVI51_L03157 (uncharacterized protein): null, haploid, systematic mutation set PMID:32819971
- GVI51_L03201: null, haploid, systematic mutation set PMID:32819971
- GVI51_L03575: null, haploid, systematic mutation set PMID:32819971
- GVI51_L03707: null, haploid, systematic mutation set PMID:32819971
- GVI51_L03729: null, haploid, systematic mutation set PMID:32819971
- GVI51_L03751: null, haploid, systematic mutation set PMID:32819971
- GVI51_L04543 (uncharacterized protein): null, haploid, systematic mutation set PMID:32819971
- GVI51_L04653: null, haploid, systematic mutation set PMID:32819971
- GVI51_L04675: null, haploid, systematic mutation set PMID:32819971
- GVI51_L04807 (uncharacterized protein): null, haploid, systematic mutation set PMID:32819971
- GVI51_L05071: null, haploid, systematic mutation set PMID:32819971
- GVI51_L05181: null, haploid, systematic mutation set PMID:32819971
- GVI51_L05599: null, haploid, systematic mutation set PMID:32819971
- GVI51_L05665 (C2H2-type zinc finger protein): null, haploid, systematic mutation set PMID:32819971
- GVI51_L05687 (uncharacterized protein): null, haploid, systematic mutation set PMID:32819971
- GVI51_L05797: null, haploid, systematic mutation set PMID:32819971
- GVI51_L05841: null, haploid, systematic mutation set PMID:32819971
- GVI51_L05929 (C2H2-type zinc finger protein): null, haploid, systematic mutation set PMID:32819971
- GVI51_L05973: null, haploid, systematic mutation set PMID:32819971
- GVI51_L06083: null, haploid, systematic mutation set PMID:32819971
- GVI51_L06105: null, haploid, systematic mutation set PMID:32819971
- GVI51_L06303: null, haploid, systematic mutation set PMID:32819971
- GVI51_L06347: null, haploid, systematic mutation set PMID:32819971
- GVI51_L06523: null, haploid, systematic mutation set PMID:32819971
- GVI51_L06567: null, haploid, systematic mutation set PMID:32819971
- GVI51_L06589 (PQ-loop repeat-containing protein): null, haploid, systematic mutation set PMID:32819971
- GVI51_L06655 (GATA-type transcription factor): null, haploid, systematic mutation set PMID:32819971
- GVI51_L06743: null, haploid, systematic mutation set PMID:32819971
- GVI51_L06809: null, haploid, systematic mutation set PMID:32819971
- GVI51_L06853: null, haploid, systematic mutation set PMID:32819971
- GVI51_L06875: null, haploid, systematic mutation set PMID:32819971
- GVI51_L07051: null, haploid, systematic mutation set PMID:32819971
- GVI51_L07073: null, haploid, systematic mutation set PMID:32819971
- GVI51_L07095: null, haploid, systematic mutation set PMID:32819971
- GVI51_L07359: null, haploid, systematic mutation set PMID:32819971
- GVI51_L07425: null, haploid, systematic mutation set PMID:32819971
- GVI51_L07491: null, haploid, systematic mutation set PMID:32819971
- GVI51_L07997: null, haploid, systematic mutation set PMID:32819971
- GVI51_L08415: null, haploid, systematic mutation set PMID:32819971
- GVI51_L08437: null, haploid, systematic mutation set PMID:32819971
- GVI51_L08459: null, haploid, systematic mutation set PMID:32819971
- GVI51_L08481: null, haploid, systematic mutation set PMID:32819971
- GVI51_L08503: null, haploid, systematic mutation set PMID:32819971
- GVI51_L08591: null, haploid, systematic mutation set PMID:32819971
- GVI51_L09141: null, haploid, systematic mutation set PMID:32819971
- GVI51_L09317: null, haploid, systematic mutation set PMID:32819971
- GVI51_L09339: null, haploid, systematic mutation set PMID:32819971
- GVI51_L09515: null, haploid, systematic mutation set PMID:32819971
- GVI51_L09889: null, haploid, systematic mutation set PMID:32819971
- GVI51_L10065: null, haploid, systematic mutation set PMID:32819971
- GVI51_L10175: null, haploid, systematic mutation set PMID:32819971
- GVI51_L10307: null, haploid, systematic mutation set PMID:32819971
- GVI51_L10527: null, haploid, systematic mutation set PMID:32819971
- GVI51_L11033: null, haploid, systematic mutation set PMID:32819971
- GVI51_L12441: null, haploid, systematic mutation set PMID:32819971
- GVI51_L12463 (uncharacterized protein): null, haploid, systematic mutation set PMID:32819971
- GVI51_L12529: null, haploid, systematic mutation set PMID:32819971
- GVI51_L12837: null, haploid, systematic mutation set PMID:32819971
- GVI51_L12859: null, haploid, systematic mutation set PMID:32819971
- GVI51_L13211: null, haploid, systematic mutation set PMID:32819971
- GVI51_M00143: null, haploid, systematic mutation set PMID:32819971
- GVI51_M00209: null, haploid, systematic mutation set PMID:32819971
- GVI51_M00495: null, haploid, systematic mutation set PMID:32819971
- GVI51_M00605: null, haploid, systematic mutation set PMID:32819971
- GVI51_M00979 (uncharacterized protein): null, haploid, systematic mutation set PMID:32819971
- GVI51_M01771: null, haploid, systematic mutation set PMID:32819971
- GVI51_M01815: null, haploid, systematic mutation set PMID:32819971
- GVI51_M01969: null, haploid, systematic mutation set PMID:32819971
- GVI51_M02211: null, haploid, systematic mutation set PMID:32819971
- GVI51_M02233: null, haploid, systematic mutation set PMID:32819971
- GVI51_M02431: null, haploid, systematic mutation set PMID:32819971
- GVI51_M02761: null, haploid, systematic mutation set PMID:32819971
- GVI51_M02783: null, haploid, systematic mutation set PMID:32819971
- GVI51_M03707: null, haploid, systematic mutation set PMID:32819971
- GVI51_M04037: null, haploid, systematic mutation set PMID:32819971
- GVI51_M04125: null, haploid, systematic mutation set PMID:32819971
- GVI51_M04543: null, haploid, systematic mutation set PMID:32819971
- GVI51_M04697 (uncharacterized protein): null, haploid, systematic mutation set PMID:32819971
- GVI51_M04785: null, haploid, systematic mutation set PMID:32819971
- GVI51_M05049: null, haploid, systematic mutation set PMID:32819971
- GVI51_M05071: null, haploid, systematic mutation set PMID:32819971
- GVI51_M05247: null, haploid, systematic mutation set PMID:32819971
- GVI51_M05335: null, haploid, systematic mutation set PMID:32819971
- GVI51_M05423: null, haploid, systematic mutation set PMID:32819971
- GVI51_M05775: null, haploid, systematic mutation set PMID:32819971
- GVI51_M06743: null, haploid, systematic mutation set PMID:32819971
- GVI51_M07733: null, haploid, systematic mutation set PMID:32819971
- GVI51_M07755: null, haploid, systematic mutation set PMID:32819971
- GVI51_M08371: null, haploid, systematic mutation set PMID:32819971
- GVI51_M08481: null, haploid, systematic mutation set PMID:32819971
- GVI51_M08525: null, haploid, systematic mutation set PMID:32819971
- GVI51_M08701: null, haploid, systematic mutation set PMID:32819971
- GVI51_M08899: null, haploid, systematic mutation set PMID:32819971
- GVI51_M09207: null, haploid, systematic mutation set PMID:32819971
- GVI51_M09625: null, haploid, systematic mutation set PMID:32819971
- GVI51_M09735: null, haploid, systematic mutation set PMID:32819971
- GVI51_M09999: null, haploid, systematic mutation set PMID:32819971
- GVI51_M10021: null, haploid, systematic mutation set PMID:32819971
- GVI51_M10043: null, haploid, systematic mutation set PMID:32819971
- GVI51_M10131: null, haploid, systematic mutation set PMID:32819971
- GVI51_M10263: null, haploid, systematic mutation set PMID:32819971
- GVI51_M10395: null, haploid, systematic mutation set PMID:32819971
- GVI51_M10593: null, haploid, systematic mutation set PMID:32819971
- GVI51_M10879: null, haploid, systematic mutation set PMID:32819971
- GVI51_M10967: null, haploid, systematic mutation set PMID:32819971
- GVI51_M10989: null, haploid, systematic mutation set PMID:32819971
- GVI51_M11275 (uncharacterized protein): null, haploid, systematic mutation set PMID:32819971
- GVI51_M11627: null, haploid, systematic mutation set PMID:32819971
- GVI51_M11649: null, haploid, systematic mutation set PMID:32819971
- GVI51_M12045: null, haploid, systematic mutation set PMID:32819971
- GVI51_M12067: null, haploid, systematic mutation set PMID:32819971
- GVI51_M12331: null, haploid, systematic mutation set PMID:32819971
- GVI51_M12419: null, haploid, systematic mutation set PMID:32819971
- GVI51_M12441: null, haploid, systematic mutation set PMID:32819971
- GVI51_M12639: null, haploid, systematic mutation set PMID:32819971
- GVI51_M12749: null, haploid, systematic mutation set PMID:32819971
- GVI51_M12881: null, haploid, systematic mutation set PMID:32819971
- GVI51_M12925: null, haploid, systematic mutation set PMID:32819971
- GVI51_M13167: null, haploid, systematic mutation set PMID:32819971
- GVI51_M13233: null, haploid, systematic mutation set PMID:32819971
- GVI51_M13607: null, haploid, systematic mutation set PMID:32819971
- GVI51_M14003: null, haploid, systematic mutation set PMID:32819971
- GVI51_M14069 (NAD(P)H-dependent oxidoreductase): null, haploid, systematic mutation set PMID:32819971
- GVP36: null, haploid, systematic mutation set PMID:32819971
- GYP1: null, haploid, systematic mutation set PMID:32819971
- GYP2: null, haploid, systematic mutation set PMID:32819971
- GYP5: null, haploid, systematic mutation set PMID:32819971
- GYP6: null, haploid, systematic mutation set PMID:32819971
- GYP7: null, haploid, systematic mutation set PMID:32819971
- GYP8: null, haploid, systematic mutation set PMID:32819971
- GZF3: null, haploid, systematic mutation set PMID:32819971
- HAA1: null, haploid, classical genetics PMID:27815348; null, haploid, systematic mutation set PMID:32819971
- HAC1: null, haploid, systematic mutation set PMID:32819971; null, haploid, classical genetics PMID:23382685
- HAL1: null, haploid, systematic mutation set PMID:32819971
- HAL9: null, haploid, systematic mutation set PMID:32819971
- HAM1 (nucleoside triphosphate pyrophosphohydrolase HAM1): null, haploid, systematic mutation set PMID:32819971
- HAP1A: null, haploid, systematic mutation set PMID:32819971; null, haploid, classical genetics PMID:24657903
- HAP1B: null, haploid, systematic mutation set PMID:32819971; null, haploid, classical genetics PMID:24657903
- HAP2: null, haploid, systematic mutation set PMID:32819971
- HAP3: null, haploid, systematic mutation set PMID:32819971
- HAP4: null, haploid, systematic mutation set PMID:32819971
- HAP5: null, haploid, systematic mutation set PMID:32819971
- HAT1: null, haploid, systematic mutation set PMID:32819971
- HAT2: null, haploid, systematic mutation set PMID:32819971
- HBN1: null, haploid, systematic mutation set PMID:32819971
- HBS1: null, haploid, systematic mutation set PMID:32819971
- HBT1: null, haploid, systematic mutation set PMID:32819971
- HCM1: null, haploid, systematic mutation set PMID:32819971

Phenotype: viable
The ability to grow under standard growth conditions. For S. cerevisiae, this means that visible colonies are formed from single cells on complete glucose medium (YPD) plates at 30 deg C under normal atmospheric conditions.
Identifier: APO:0000113
Parent terms: is a essentiality
